prostate adenocarcinoma
Rattus norvegicus, Rat Genome Database disease ontology annotations

A prostate carcinoma that derives from epithelial cells of glandular origin.

Identifier: DOID:2526
Synonyms: adenocarcinoma of prostate; prostatic adenocarcinoma
Parent terms: is a prostate carcinoma; is a adenocarcinoma
Evidence codes: IDA direct assay; IEP expression pattern; IMP mutant phenotype; ISO sequence orthology

Genes annotated directly (51):
- Fgfr1 (Fibroblast growth factor receptor 1): ISO PMID:18068632; ISO PMID:23576558
- Cd9 (CD9 molecule): disease progression, ISO PMID:17406028
- Ccnb1 (cyclin B1): severity, ISO PMID:10193948
- Insr (insulin receptor): treatment, ISO PMID:26452103
- Braf (B-Raf proto-oncogene, serine/threonine kinase): ISO PMID:19079609
- Ctnnb1 (catenin beta 1): ISO from ClinVar PMID:10192393
- Pam (peptidylglycine alpha-amidating monooxygenase): ISO PMID:11221851
- Camk2n1 (calcium/calmodulin-dependent protein kinase II inhibitor 1): treatment, ISO PMID:25003983
- Pik3cb (phosphatidylinositol-4,5-bisphosphate 3-kinase, catalytic subunit beta): treatment, ISO PMID:18755892
- Akt3 (AKT serine/threonine kinase 3): treatment, ISO PMID:20638364
- Stat1 (signal transducer and activator of transcription 1): disease progression, ISO PMID:9748134
- Tp53 (tumor protein p53): ISO from ClinVar PMID:11370630; ISO from ClinVar PMID:26619011
- Clu (clusterin): treatment, IEP PMID:24118288
- Dnmt3b (DNA methyltransferase 3 beta): ISO PMID:17178860
- Mapk1 (mitogen activated protein kinase 1): treatment, ISO PMID:22139534; ISO PMID:28492138
- Akt2 (AKT serine/threonine kinase 2): treatment, ISO PMID:20638364
- Pdgfra (platelet derived growth factor receptor alpha): ISO PMID:7524068
- Ikbkb (inhibitor of nuclear factor kappa B kinase subunit beta): treatment, ISO PMID:27196761
- Adipor1 (adiponectin receptor 1): susceptibility, ISO PMID:21397927
- Rela (RELA proto-oncogene, NF-kB subunit): disease progression, ISO PMID:15073126; ISO PMID:15712212
- Tert (telomerase reverse transcriptase): treatment, ISO PMID:19903903
- Hras (HRas proto-oncogene, GTPase): ISO from ClinVar PMID:11150980
- Jun (Jun proto-oncogene, AP-1 transcription factor subunit): disease progression, ISO PMID:9748134
- Chuk (component of inhibitor of nuclear factor kappa B kinase complex): treatment, ISO PMID:26379052
- Adipoq (adiponectin, C1Q and collagen domain containing): susceptibility, ISO PMID:21397927
- Akt1 (AKT serine/threonine kinase 1): treatment, ISO PMID:20638364
- Raf1 (Raf-1 proto-oncogene, serine/threonine kinase): treatment, ISO PMID:15754006
- Grb2 (growth factor receptor bound protein 2): ISO PMID:26103942
- Igf1r (insulin-like growth factor 1 receptor): disease progression, ISO PMID:25442907 | treatment, IMP PMID:8692980; ISO PMID:25862373; ISO PMID:26452103
- Chd4 (chromodomain helicase DNA binding protein 4): ISO PMID:28486105
- Pik3ca (phosphatidylinositol-4,5-bisphosphate 3-kinase, catalytic subunit alpha): ISO from ClinVar PMID:15016963
- Birc6 (baculoviral IAP repeat-containing 6): ameliorates, ISO PMID:31964418
- Kdr (kinase insert domain receptor): IEP PMID:20808233; ISO PMID:17491265
- Birc7 (baculoviral IAP repeat-containing 7): exacerbates, ISO PMID:31964418
- Dnmt1 (DNA methyltransferase 1): ISO PMID:17178860
- Creb3l4 (cAMP responsive element binding protein 3-like 4): ISO PMID:11830526; ISO PMID:17270658
- Bin1 (bridging integrator 1): ISO PMID:12532338
- Tmprss2 (transmembrane serine protease 2): disease progression, ISO PMID:18338334
- Dnmt3a (DNA methyltransferase 3 alpha): ISO PMID:17178860
- Prkcq (protein kinase C, theta): IEP PMID:8180127
- Myc (MYC proto-oncogene, bHLH transcription factor): ISO PMID:14522256; ISO PMID:20195545
- Ar (androgen receptor): treatment, IDA PMID:18439064
- Fgf2 (fibroblast growth factor 2): disease progression, ISO PMID:14522896
- Ilk (integrin-linked kinase): disease progression, ISO PMID:11448915
- Ncoa2 (nuclear receptor coactivator 2): ameliorates, ISO PMID:25664849
- Nfkbia (NFKB inhibitor alpha): ISO PMID:15712212 | severity, ISO PMID:15073126
- Pdpk1 (3-phosphoinositide dependent protein kinase-1): treatment, ISO PMID:17562488
- Idh1 (isocitrate dehydrogenase (NADP(+)) 1): ISO from ClinVar PMID:18772396
- Ccne2 (cyclin E2): ISO PMID:25315431
- Pdgfa (platelet derived growth factor subunit A): ISO PMID:7524068
- Map2k1 (mitogen activated protein kinase kinase 1): disease progression, IDA PMID:12688676
